oxidoreductase activity, acting on paired donors, with incorporation or reduction of molecular oxygen, NAD(P)H as one donor, and incorporation of one atom of oxygen
Homo sapiens, Gene Ontology annotations

Catalysis of an oxidation-reduction (redox) reaction in which hydrogen or electrons are transferred from NADH or NADPH and one other donor, and one atom of oxygen is incorporated into one donor.

Identifier: GO:0016709
Parent terms: is a monooxygenase activity; is a oxidoreductase activity, acting on paired donors, with incorporation or reduction of molecular oxygen
Child terms with annotated genes: N,N-dimethylaniline monooxygenase activity (6); kynurenine 3-monooxygenase activity (1); nitric-oxide synthase activity (3); 4-nitrophenol 2-monooxygenase activity (1); trimethylamine monooxygenase activity (2); ketosteroid monooxygenase activity (5); albendazole monooxygenase activity (1); hypotaurine monooxygenase activity (2); anandamide epoxidase activity (4); F-actin monooxygenase activity (3); 3-demethoxyubiquinone 3-hydroxylase (NADH) activity (1)
Aspect: molecular function
Evidence codes: IBA biological aspect of ancestor; IDA direct assay; IEA electronic annotation; ISS sequence or structural similarity; NAS non-traceable author statement; TAS traceable author statement

Genes annotated directly (12):
- COQ6 (coenzyme Q6, monooxygenase): enables, IEA
- COQ7 (coenzyme Q7, hydroxylase): enables, IEA
- CYP1B1 (cytochrome P450 family 1 subfamily B member 1): enables, TAS
- CYP26A1 (cytochrome P450 family 26 subfamily A member 1): enables, IDA PMID:26937021
- CYP26B1 (cytochrome P450 family 26 subfamily B member 1): enables, IDA PMID:26937021
- CYP2E1 (cytochrome P450 family 2 subfamily E member 1): enables, TAS PMID:18818195
- CYP4F11 (cytochrome P450 family 4 subfamily F member 11): enables, IDA (part of fatty acid metabolic process) PMID:18065749; IDA PMID:24138531
- CYP4F2 (cytochrome P450 family 4 subfamily F member 2): enables, IDA PMID:19297519; IDA PMID:24138531
- CYP4V2 (cytochrome P450 family 4 subfamily V member 2): enables, TAS
- MICAL1 (microtubule associated monooxygenase, calponin and LIM domain containing 1): enables, IDA PMID:21864500; IDA PMID:26845023; IEA
- MICAL2 (microtubule associated monooxygenase, calponin and LIM domain containing 2): enables, ISS; IBA; IEA
- MICAL3 (microtubule associated monooxygenase, calponin and LIM domain containing 3): enables, ISS; IBA

Complexes and other annotated entities (1):
- CoQ biosynthetic complex: enables, NAS PMID:28927698

Further genes annotated to more specific terms (19):
- AKR1C1 (aldo-keto reductase family 1 member C1)
- AKR1C2 (aldo-keto reductase family 1 member C2)
- AKR1C3 (aldo-keto reductase family 1 member C3)
- AKR1C4 (aldo-keto reductase family 1 member C4)
- AKR1D1 (aldo-keto reductase family 1 member D1)
- CYP2B6 (cytochrome P450 family 2 subfamily B member 6)
- CYP2D6 (cytochrome P450 family 2 subfamily D member 6 (gene/pseudogene))
- CYP3A4 (cytochrome P450 family 3 subfamily A member 4)
- CYP4X1 (cytochrome P450 family 4 subfamily X member 1)
- FMO1 (flavin containing dimethylaniline monoxygenase 1)
- FMO2 (flavin containing dimethylaniline monoxygenase 2)
- FMO3 (flavin containing dimethylaniline monoxygenase 3)
- FMO4 (flavin containing dimethylaniline monoxygenase 4)
- FMO5 (flavin containing dimethylaniline monoxygenase 5)
- FMO6P (flavin containing dimethylaniline monoxygenase 6, pseudogene)
- KMO (kynurenine 3-monooxygenase)
- NOS1 (nitric oxide synthase 1)
- NOS2 (nitric oxide synthase 2)
- NOS3 (nitric oxide synthase 3)
